coated pit
Homo sapiens, Harmonizome dataset COMPARTMENTS Curated Protein Localization Evidence Scores

A part of the endomembrane system in the form of an invagination of a membrane upon which a clathrin coat forms, and that can be converted by vesicle budding into a clathrin-coated vesicle. Coated pits form on the plasma membrane, where they are involved in receptor-mediated selective transport of many proteins and other macromolecules across the cell membrane, in the trans-Golgi network, and on some endosomes. (Gene Ontology, GO_0005905)

Set type: cellular component
Association: protein-cellular component associations by integrating evidence from manual literature curation
Measurement: association by literature curation

Genes (59):
- RAB35 (RAB35, member RAS oncogene family)
- CLTA (clathrin light chain A)
- FNBP1 (formin binding protein 1)
- LDLR (low density lipoprotein receptor)
- ACKR3 (atypical chemokine receptor 3)
- AP1S2 (adaptor related protein complex 1 subunit sigma 2)
- AP1S3 (adaptor related protein complex 1 subunit sigma 3)
- AP4S1 (adaptor related protein complex 4 subunit sigma 1)
- TNK2 (tyrosine kinase non receptor 2)
- REPS1 (RALBP1 associated Eps domain containing 1)
- AP2S1 (adaptor related protein complex 2 subunit sigma 1)
- AP4M1 (adaptor related protein complex 4 subunit mu 1)
- EPS15 (epidermal growth factor receptor pathway substrate 15)
- TFRC (transferrin receptor)
- AP2A1 (adaptor related protein complex 2 subunit alpha 1)
- APP (amyloid beta precursor protein)
- CLTB (clathrin light chain B)
- AP1S1 (adaptor related protein complex 1 subunit sigma 1)
- PICALM (phosphatidylinositol binding clathrin assembly protein)
- TF (transferrin)
- LRP2 (LDL receptor related protein 2)
- MYO6 (myosin VI)
- CEMIP (cell migration inducing hyaluronidase 1)
- SGIP1 (SH3GL interacting endocytic adaptor 1)
- DAB2 (DAB adaptor protein 2)
- FCHO2 (FCH and mu domain containing endocytic adaptor 2)
- FCHO1 (FCH and mu domain containing endocytic adaptor 1)
- ITSN1 (intersectin 1)
- AP2M1 (adaptor related protein complex 2 subunit mu 1)
- CLTCL1 (clathrin heavy chain like 1)
- VLDLR (very low density lipoprotein receptor)
- NECAP2 (NECAP endocytosis associated 2)
- SORT1 (sortilin 1)
- RAMP2 (receptor activity modifying protein 2)
- SELE (selectin E)
- HSPD1 (heat shock protein family D (Hsp60) member 1)
- LRP12 (LDL receptor related protein 12)
- AP4B1 (adaptor related protein complex 4 subunit beta 1)
- AAK1 (AP2 associated kinase 1)
- LRP10 (LDL receptor related protein 10)
- AP2B1 (adaptor related protein complex 2 subunit beta 1)
- LRP3 (LDL receptor related protein 3)
- SH3BP4 (SH3 domain binding protein 4)
- SNAP91 (synaptosome associated protein 91)
- AP2A2 (adaptor related protein complex 2 subunit alpha 2)
- ATAT1 (alpha tubulin acetyltransferase 1)
- ARRB1 (arrestin beta 1)
- ARRB2 (arrestin beta 2)
- AP4E1 (adaptor related protein complex 4 subunit epsilon 1)
- EPN1 (epsin 1)
- OCRL (OCRL inositol polyphosphate-5-phosphatase)
- DNM1L (dynamin 1L)
- EPS15L1 (epidermal growth factor receptor pathway substrate 15 like 1)
- SLC2A4 (solute carrier family 2 member 4)
- HIP1R (huntingtin interacting protein 1 related)
- NECAP1 (NECAP endocytosis associated 1)
- CUBN (cubilin)
- EPN3 (epsin 3)
- CLTC (clathrin heavy chain)
